microRNA set: A130010J15Rik
Species: Mus musculus
Database: miEAA, NPInter mature

microRNAs (1):
- mmu-miR-667-3p
